Organism: Homo sapiens
Source: Harmonizome dataset GeneRIF Biological Term Annotations
Set type: biological term
Association: gene-biological term associations from literature-supported statements describing functions of genes
Measurement: association by literature curation

Genes (20):
- APP (amyloid beta precursor protein)
- C1R (complement C1r)
- CA9 (carbonic anhydrase 9)
- CDKN2A (cyclin dependent kinase inhibitor 2A)
- CPT1A (carnitine palmitoyltransferase 1A)
- DBI (diazepam binding inhibitor, acyl-CoA binding protein)
- DDX3X (DEAD-box helicase 3 X-linked)
- EGFR (epidermal growth factor receptor)
- FBN1 (fibrillin 1)
- FST (follistatin)
- GZMB (granzyme B)
- HBB (hemoglobin subunit beta)
- HBZ (hemoglobin subunit zeta)
- HGF (hepatocyte growth factor)
- HIP1 (huntingtin interacting protein 1)
- MAPT (microtubule associated protein tau)
- MYH10 (myosin heavy chain 10)
- MYH14 (myosin heavy chain 14)
- MYH9 (myosin heavy chain 9)
- SSTR2 (somatostatin receptor 2)

Set: suited
